# hyperosmotic response

Organism: Canis lupus familiaris
Source: Gene Ontology annotations
Aspect: biological process
Evidence codes: IBA biological aspect of ancestor; IEA electronic annotation

Any process that results in a change in state or activity of a cell or an organism (in terms of movement, secretion, enzyme production, gene expression, etc.) as a result of detection of, or exposure to, a hyperosmotic environment, i.e. an environment with a higher concentration of solutes than the organism or cell.

Genes annotated directly (1):
- AQP1 (aquaporin 1): involved in, IBA; IEA

Further genes annotated to more specific terms (4):
- OXSR1 (oxidative stress responsive kinase 1)
- ARHGEF2 (Rho/Rac guanine nucleotide exchange factor 2)
- WNK1 (WNK lysine deficient protein kinase 1)
- STK39 (serine/threonine kinase 39)

Identifier: GO:0006972
Synonyms: HOG response; hypertonic response; response to hypertonicity
Parent terms: is a response to osmotic stress
Child terms with annotated genes: cellular hyperosmotic response (5)
